Organism: Homo sapiens
Source: Harmonizome dataset HMDB Metabolites of Enzymes
Set type: metabolite
Association: protein-metabolite associations by manual literature curation
Measurement: association by literature curation

Genes (34):
MOGAT1 CPT1A LIPA PLB1 CEL APOA1 PNPLA3 CPT2 APOB P4HB APOC3 SLC27A1 CPT1B LIPF CD36 DGAT2 MTTP PNLIPRP1 PNLIPRP2 PNLIP LIPE APOA5 DGAT1 CES1 APOA4
CETP LIPC MOGAT2 LPL MOGAT3 MGLL PNPLA4 APOE LIPG

Gene set: TG(18:1(11Z)/22:5(4Z,7Z,10Z,13Z,16Z)/22:2(13Z,16Z))
Link: http://www.hmdb.ca/metabolites/HMDB49545
